Regulon: AT3G06220 binding targets (part 2 of 3)
Species: Arabidopsis thaliana
Database: Plant Cistrome DAP-seq (O'Malley et al. 2016)
Family: REM
Product: AP2/B3-like transcriptional factor family protein
GEO sample: GSM1925620
Assay: DAP-seq on PCR-amplified, unmethylated leaf genomic DNA
Peaks: 22791
Target rule: peak summit from 1,000 bp upstream to 200 bp downstream of the gene start

Genes with a peak near their start, continued:
AT3G08620, AT3G08650, AT3G08660, AT3G08750, AT3G09010, AT3G09032, AT3G09035, AT3G09100, AT3G09140, AT3G09160, AT3G09250, AT3G09280, AT3G09440, AT3G09540, AT3G09550, AT3G09570, AT3G09735, AT3G09830, AT3G09870, AT3G09925, AT3G09980, AT3G10030, AT3G10035, AT3G10060, AT3G10116,
AT3G10185, AT3G10240, AT3G10260, AT3G10310, AT3G10320, AT3G10460, AT3G10470, AT3G10510, AT3G10590, AT3G10595, AT3G10750, AT3G10760, AT3G10840, AT3G10845, AT3G10880, AT3G10910, AT3G10912, AT3G10930, AT3G10970, AT3G10974, AT3G10980, AT3G11120, AT3G11130, AT3G11150, AT3G11160,
AT3G11165, AT3G11210, AT3G11230, AT3G11300, AT3G11310, AT3G11370, AT3G11380, AT3G11395, AT3G11402, AT3G11415, AT3G11490, AT3G11510, AT3G11530, AT3G11580, AT3G11591, AT3G11680, AT3G11690, AT3G11740, AT3G11760, AT3G11810, AT3G11850, AT3G11860, AT3G11890, AT3G11950, AT3G11960,
AT3G12020, AT3G12040, AT3G12050, AT3G12150, AT3G12180, AT3G12410, AT3G12430, AT3G12470, AT3G12620, AT3G12640, AT3G12730, AT3G12775, AT3G12840, AT3G12915, AT3G12970, AT3G12977, AT3G13040, AT3G13120, AT3G13130, AT3G13223, AT3G13224, AT3G13226, AT3G13228, AT3G13310, AT3G13370,
AT3G13403, AT3G13404, AT3G13433, AT3G13480, AT3G13500, AT3G13525, AT3G13594, AT3G13600, AT3G13630, AT3G13670, AT3G13686, AT3G13700, AT3G13780, AT3G13800, AT3G14100, AT3G14172, AT3G14200, AT3G14205, AT3G14220, AT3G14240, AT3G14250, AT3G14260, AT3G14320, AT3G14360, AT3G14380,
AT3G14390, AT3G14475, AT3G14480, AT3G14540, AT3G14595, AT3G14700, AT3G14780, AT3G14820, AT3G14840, AT3G14860, AT3G14880, AT3G14890, AT3G15070, AT3G15080, AT3G15115, AT3G15160, AT3G15200, AT3G15300, AT3G15359, AT3G15395, AT3G15470, AT3G15480, AT3G15490, AT3G15518, AT3G15548,
AT3G15570, AT3G15680, AT3G15720, AT3G15760, AT3G15770, AT3G15780, AT3G15810, AT3G15890, AT3G15900, AT3G15909, AT3G15910, AT3G15940, AT3G15980, AT3G16020, AT3G16060, AT3G16180, AT3G16210, AT3G16280, AT3G16370, AT3G16432, AT3G16530, AT3G16565, AT3G16580, AT3G16660, AT3G16700,
AT3G16750, AT3G16760, AT3G16820, AT3G16840, AT3G16895, AT3G16900, AT3G16930, AT3G17080, AT3G17090, AT3G17100, AT3G17120, AT3G17140, AT3G17152, AT3G17155, AT3G17160, AT3G17250, AT3G17261, AT3G17265, AT3G17350, AT3G17480, AT3G17500, AT3G17550, AT3G17560, AT3G17570, AT3G17580,
AT3G17680, AT3G17710, AT3G17740, AT3G17750, AT3G17800, AT3G17850, AT3G18020, AT3G18050, AT3G18330, AT3G18350, AT3G18410, AT3G18450, AT3G18500, AT3G18560, AT3G18600, AT3G18640, AT3G18760, AT3G18770, AT3G18900, AT3G18940, AT3G19010, AT3G19020, AT3G19030, AT3G19055, AT3G19070,
AT3G19080, AT3G19100, AT3G19340, AT3G19360, AT3G19410, AT3G19530, AT3G19540, AT3G19550, AT3G19610, AT3G19680, AT3G19690, AT3G19850, AT3G19880, AT3G19900, AT3G19940, AT3G19970, AT3G19990, AT3G20155, AT3G20300, AT3G20350, AT3G20362, AT3G20365, AT3G20370, AT3G20450, AT3G20490,
AT3G20590, AT3G20620, AT3G20710, AT3G20720, AT3G20760, AT3G20920, AT3G20930, AT3G21080, AT3G21100, AT3G21170, AT3G21215, AT3G21338, AT3G21340, AT3G21465, AT3G21540, AT3G21620, AT3G21670, AT3G21680, AT3G21690, AT3G21770, AT3G21945, AT3G21960, AT3G21970, AT3G22020, AT3G22050,
AT3G22057, AT3G22060, AT3G22070, AT3G22100, AT3G22104, AT3G22121, AT3G22142, AT3G22180, AT3G22240, AT3G22260, AT3G22270, AT3G22275, AT3G22415, AT3G22421, AT3G22440, AT3G22520, AT3G22540, AT3G22570, AT3G22690, AT3G22700, AT3G22710, AT3G22750, AT3G22770, AT3G22810, AT3G22968,
AT3G22970, AT3G23020, AT3G23145, AT3G23160, AT3G23172, AT3G23175, AT3G23180, AT3G23190, AT3G23200, AT3G23310, AT3G23320, AT3G23510, AT3G23530, AT3G23540, AT3G23550, AT3G23605, AT3G23660, AT3G23740, AT3G23870, AT3G23880, AT3G23940, AT3G24020, AT3G24065, AT3G24120, AT3G24130,
AT3G24210, AT3G24216, AT3G24230, AT3G24420, AT3G24460, AT3G24465, AT3G24480, AT3G24506, AT3G24508, AT3G24513, AT3G24517, AT3G24530, AT3G24690, AT3G24700, AT3G24715, AT3G24760, AT3G24850, AT3G25011, AT3G25013, AT3G25090, AT3G25160, AT3G25190, AT3G25200, AT3G25210, AT3G25260,
AT3G25410, AT3G25430, AT3G25480, AT3G25577, AT3G25580, AT3G25590, AT3G25597, AT3G25600, AT3G25610, AT3G25640, AT3G25670, AT3G25680, AT3G25700, AT3G25719, AT3G25720, AT3G25727, AT3G25795, AT3G25805, AT3G25810, AT3G25855, AT3G25870, AT3G25880, AT3G25970, AT3G26000, AT3G26020,
AT3G26050, AT3G26100, AT3G26110, AT3G26115, AT3G26130, AT3G26240, AT3G26440, AT3G26445, AT3G26450, AT3G26460, AT3G26470, AT3G26510, AT3G26561, AT3G26590, AT3G26612, AT3G26700, AT3G26720, AT3G26747, AT3G26760, AT3G26850, AT3G26880, AT3G26890, AT3G26910, AT3G26934, AT3G26935,
AT3G27040, AT3G27090, AT3G27100, AT3G27110, AT3G27180, AT3G27250, AT3G27270, AT3G27320, AT3G27330, AT3G27340, AT3G27350, AT3G27390, AT3G27415, AT3G27425, AT3G27470, AT3G27480, AT3G27490, AT3G27500, AT3G27540, AT3G27570, AT3G27600, AT3G27610, AT3G27630, AT3G27640, AT3G27680,
AT3G27770, AT3G27870, AT3G27880, AT3G27900, AT3G27968, AT3G27970, AT3G27990, AT3G27999, AT3G28020, AT3G28120, AT3G28190, AT3G28216, AT3G28220, AT3G28310, AT3G28330, AT3G28370, AT3G28440, AT3G28450, AT3G28490, AT3G28510, AT3G28530, AT3G28540, AT3G28550, AT3G28560, AT3G28590,
AT3G28610, AT3G28640, AT3G28660, AT3G28680, AT3G28685, AT3G28690, AT3G28710, AT3G28760, AT3G28770, AT3G28780, AT3G28790, AT3G28810, AT3G28820, AT3G28830, AT3G28850, AT3G28880, AT3G28900, AT3G28940, AT3G28950, AT3G28960, AT3G28980, AT3G29000, AT3G29033, AT3G29060, AT3G29070,
AT3G29130, AT3G29152, AT3G29170, AT3G29180, AT3G29560, AT3G29570, AT3G29580, AT3G29636, AT3G29638, AT3G29690, AT3G29797, AT3G30200, AT3G30247, AT3G30300, AT3G30380, AT3G30391, AT3G30460, AT3G30778, AT3G31401, AT3G31430, AT3G31910, AT3G32130, AT3G32940, AT3G41761, AT3G42050,
AT3G42148, AT3G42150, AT3G42155, AT3G42160, AT3G42570, AT3G42660, AT3G42725, AT3G42770, AT3G42800, AT3G42830, AT3G42850, AT3G42860, AT3G42870, AT3G42970, AT3G43110, AT3G43120, AT3G43180, AT3G43220, AT3G43240, AT3G43420, AT3G43431, AT3G43470, AT3G43490, AT3G43540, AT3G43610,
AT3G43660, AT3G43670, AT3G43710, AT3G43740, AT3G43833, AT3G43880, AT3G43930, AT3G43940, AT3G43950, AT3G44010, AT3G44020, AT3G44080, AT3G44091, AT3G44140, AT3G44150, AT3G44160, AT3G44261, AT3G44370, AT3G44590, AT3G44713, AT3G44718, AT3G44800, AT3G44820, AT3G44940, AT3G44955,
AT3G44960, AT3G45070, AT3G45080, AT3G45200, AT3G45242, AT3G45243, AT3G45252, AT3G45275, AT3G45285, AT3G45310, AT3G45320, AT3G45400, AT3G45460, AT3G45490, AT3G45500, AT3G45525, AT3G45530, AT3G45555, AT3G45570, AT3G45580, AT3G45620, AT3G45700, AT3G45710, AT3G45730, AT3G45770,
AT3G45800, AT3G45880, AT3G45900, AT3G45950, AT3G45955, AT3G45965, AT3G45990, AT3G46080, AT3G46110, AT3G46190, AT3G46206, AT3G46240, AT3G46260, AT3G46310, AT3G46360, AT3G46390, AT3G46400, AT3G46430, AT3G46480, AT3G46570, AT3G46600, AT3G46630, AT3G46680, AT3G46700, AT3G46800,
AT3G46850, AT3G46860, AT3G46890, AT3G46901, AT3G46910, AT3G46990, AT3G47040, AT3G47140, AT3G47160, AT3G47180, AT3G47200, AT3G47210, AT3G47295, AT3G47341, AT3G47380, AT3G47410, AT3G47530, AT3G47610, AT3G47800, AT3G47830, AT3G47910, AT3G47920, AT3G47940, AT3G48185, AT3G48205,
AT3G48210, AT3G48450, AT3G48460, AT3G48510, AT3G48540, AT3G48550, AT3G48570, AT3G48640, AT3G48660, AT3G48745, AT3G48760, AT3G48940, AT3G48950, AT3G48980, AT3G49040, AT3G49060, AT3G49115, AT3G49200, AT3G49210, AT3G49220, AT3G49230, AT3G49270, AT3G49300, AT3G49305, AT3G49307,
AT3G49340, AT3G49350, AT3G49370, AT3G49440, AT3G49450, AT3G49480, AT3G49645, AT3G49710, AT3G49770, AT3G49790, AT3G49796, AT3G49800, AT3G49810, AT3G49830, AT3G49980, AT3G50050, AT3G50090, AT3G50130, AT3G50150, AT3G50160, AT3G50210, AT3G50230, AT3G50320, AT3G50370, AT3G50505,
AT3G50520, AT3G50540, AT3G50550, AT3G50570, AT3G50580, AT3G50590, AT3G50610, AT3G50650, AT3G50651, AT3G50690, AT3G50695, AT3G50751, AT3G50800, AT3G50808, AT3G50825, AT3G50910, AT3G50940, AT3G51075, AT3G51100, AT3G51110, AT3G51120, AT3G51150, AT3G51171, AT3G51210, AT3G51230,
AT3G51238, AT3G51250, AT3G51265, AT3G51360, AT3G51410, AT3G51620, AT3G51632, AT3G51660, AT3G51750, AT3G51760, AT3G51940, AT3G51950, AT3G52030, AT3G52105, AT3G52240, AT3G52250, AT3G52260, AT3G52285, AT3G52360, AT3G52390, AT3G52440, AT3G52470, AT3G52510, AT3G52550, AT3G52605,
AT3G52640, AT3G52660, AT3G52740, AT3G52748, AT3G52790, AT3G52905, AT3G52920, AT3G52955, AT3G53010, AT3G53040, AT3G53070, AT3G53075, AT3G53250, AT3G53270, AT3G53310, AT3G53320, AT3G53330, AT3G53342, AT3G53380, AT3G53390, AT3G53470, AT3G53630, AT3G53680, AT3G53740, AT3G53770,
AT3G53775, AT3G53830, AT3G53840, AT3G53850, AT3G53940, AT3G53950, AT3G53960, AT3G54040, AT3G54070, AT3G54080, AT3G54160, AT3G54190, AT3G54200, AT3G54310, AT3G54360, AT3G54390, AT3G54410, AT3G54450, AT3G54460, AT3G54470, AT3G54570, AT3G54740, AT3G54760, AT3G54780, AT3G54800,
AT3G54830, AT3G54925, AT3G54930, AT3G54940, AT3G55050, AT3G55060, AT3G55070, AT3G55252, AT3G55290, AT3G55350, AT3G55410, AT3G55430, AT3G55490, AT3G55566, AT3G55570, AT3G55573, AT3G55580, AT3G55590, AT3G55646, AT3G55670, AT3G55672, AT3G55677, AT3G55680, AT3G55690, AT3G55720,
AT3G55735, AT3G55795, AT3G55810, AT3G55820, AT3G55840, AT3G55870, AT3G55890, AT3G56050, AT3G56060, AT3G56080, AT3G56085, AT3G56120, AT3G56160, AT3G56320, AT3G56330, AT3G56370, AT3G56390, AT3G56408, AT3G56540, AT3G56570, AT3G56600, AT3G56720, AT3G56770, AT3G56780, AT3G56930,
AT3G57000, AT3G57010, AT3G57100, AT3G57110, AT3G57160, AT3G57200, AT3G57380, AT3G57400, AT3G57490, AT3G57500, AT3G57590, AT3G57600, AT3G57620, AT3G57630, AT3G57780, AT3G57830, AT3G57880, AT3G57890, AT3G57970, AT3G57980, AT3G57990, AT3G58035, AT3G58060, AT3G58130, AT3G58240,
AT3G58290, AT3G58360, AT3G58510, AT3G58570, AT3G58590, AT3G58630, AT3G58670, AT3G58760, AT3G58795, AT3G59068, AT3G59070, AT3G59080, AT3G59150, AT3G59230, AT3G59240, AT3G59250, AT3G59260, AT3G59300, AT3G59370, AT3G59455, AT3G59460, AT3G59480, AT3G59510, AT3G59580, AT3G59590,
AT3G59620, AT3G59650, AT3G59710, AT3G59730, AT3G59740, AT3G59765, AT3G59830, AT3G59850, AT3G59880, AT3G59890, AT3G59910, AT3G59926, AT3G60040, AT3G60090, AT3G60110, AT3G60210, AT3G60270, AT3G60300, AT3G60440, AT3G60470, AT3G60560, AT3G60580, AT3G60590, AT3G60680, AT3G60790,
AT3G60800, AT3G60810, AT3G60850, AT3G60980, AT3G61111, AT3G61117, AT3G61118, AT3G61160, AT3G61170, AT3G61200, AT3G61300, AT3G61420, AT3G61610, AT3G61690, AT3G61700, AT3G61826, AT3G61827, AT3G61829, AT3G61840, AT3G61960, AT3G62010, AT3G62050, AT3G62060, AT3G62070, AT3G62097,
AT3G62160, AT3G62180, AT3G62190, AT3G62270, AT3G62336, AT3G62350, AT3G62430, AT3G62499, AT3G62500, AT3G62530, AT3G62580, AT3G62630, AT3G62790, AT3G62870, AT3G62900, AT3G62940, AT3G62950, AT3G62988, AT3G62990, AT3G63320, AT3G66652, AT4G00070, AT4G00124, AT4G00130, AT4G00160,
AT4G00170, AT4G00200, AT4G00250, AT4G00270, AT4G00315, AT4G00320, AT4G00420, AT4G00560, AT4G00651, AT4G00870, AT4G00872, AT4G00895, AT4G00920, AT4G00960, AT4G01000, AT4G01020, AT4G01140, AT4G01150, AT4G01240, AT4G01245, AT4G01350, AT4G01390, AT4G01455, AT4G01575, AT4G01580,
AT4G01670, AT4G01671, AT4G01880, AT4G01890, AT4G01920, AT4G01990, AT4G01995, AT4G02005, AT4G02010, AT4G02055, AT4G02100, AT4G02170, AT4G02180, AT4G02325, AT4G02360, AT4G02530, AT4G02580, AT4G02820, AT4G02930, AT4G02950, AT4G03030, AT4G03040, AT4G03200, AT4G03380, AT4G03420,
AT4G03450, AT4G03580, AT4G03590, AT4G03600, AT4G03610, AT4G03740, AT4G03811, AT4G04078, AT4G04180, AT4G04260, AT4G04320, AT4G04340, AT4G04630, AT4G04650, AT4G04730, AT4G04745, AT4G04750, AT4G04775, AT4G04925, AT4G05018, AT4G05080, AT4G05090, AT4G05150, AT4G05170, AT4G05240,
AT4G05475, AT4G05497, AT4G05523, AT4G06536, AT4G06598, AT4G06676, AT4G06744, AT4G07380, AT4G07390, AT4G07408, AT4G07786, AT4G07825, AT4G07950, AT4G08025, AT4G08039, AT4G08170, AT4G08176, AT4G08230, AT4G08240, AT4G08267, AT4G08330, AT4G08345, AT4G08406, AT4G08460, AT4G08485,
AT4G08510, AT4G08550, AT4G08570, AT4G08593, AT4G08670, AT4G08690, AT4G08800, AT4G08869, AT4G08876, AT4G08949, AT4G08967, AT4G09060, AT4G09070, AT4G09160, AT4G09170, AT4G09190, AT4G09340, AT4G09360, AT4G09462, AT4G09530, AT4G09560, AT4G09587, AT4G09620, AT4G09630, AT4G09640,
AT4G09690, AT4G09750, AT4G09760, AT4G09830, AT4G09890, AT4G09920, AT4G09940, AT4G10030, AT4G10112, AT4G10160, AT4G10200, AT4G10210, AT4G10220, AT4G10230, AT4G10265, AT4G10270, AT4G10280, AT4G10290, AT4G10300, AT4G10320, AT4G10330, AT4G10360, AT4G10370, AT4G10430, AT4G10440,
AT4G10470, AT4G10480, AT4G10490, AT4G10507, AT4G10510, AT4G10530, AT4G10600, AT4G10603, AT4G10630, AT4G10650, AT4G10660, AT4G10680, AT4G10695, AT4G10700, AT4G10730, AT4G10810, AT4G10820, AT4G10860, AT4G10890, AT4G10895, AT4G10910, AT4G10955, AT4G10970, AT4G11040, AT4G11170,
AT4G11175, AT4G11190, AT4G11270, AT4G11290, AT4G11300, AT4G11310, AT4G11320, AT4G11350, AT4G11380, AT4G11400, AT4G11540, AT4G11560, AT4G11570, AT4G11680, AT4G11690, AT4G11750, AT4G11790, AT4G11800, AT4G11845, AT4G11876, AT4G11930, AT4G11940, AT4G11970, AT4G12100, AT4G12130,
AT4G12140, AT4G12150, AT4G12170, AT4G12340, AT4G12360, AT4G12370, AT4G12382, AT4G12405, AT4G12410, AT4G12432, AT4G12530, AT4G12617, AT4G12640, AT4G12650, AT4G12680, AT4G12690, AT4G12750, AT4G12790, AT4G12820, AT4G12825, AT4G12830, AT4G12870, AT4G12890, AT4G12900, AT4G12980,
AT4G13000, AT4G13010, AT4G13040, AT4G13060, AT4G13070, AT4G13150, AT4G13160, AT4G13170, AT4G13190, AT4G13230, AT4G13245, AT4G13261, AT4G13265, AT4G13266, AT4G13270, AT4G13320, AT4G13330, AT4G13360, AT4G13370, AT4G13400, AT4G13440, AT4G13450, AT4G13490, AT4G13530, AT4G13575,
AT4G13580, AT4G13590, AT4G13615, AT4G13620, AT4G13780, AT4G13885, AT4G13918, AT4G13970, AT4G14020, AT4G14060, AT4G14104, AT4G14105, AT4G14160, AT4G14200, AT4G14230, AT4G14240, AT4G14250, AT4G14251, AT4G14260, AT4G14270, AT4G14272, AT4G14276, AT4G14301, AT4G14350, AT4G14370,
AT4G14380, AT4G14403, AT4G14548, AT4G14620, AT4G14622, AT4G14650, AT4G14720, AT4G14740, AT4G14746, AT4G14780, AT4G14805, AT4G14810, AT4G14815, AT4G14820, AT4G14900, AT4G14920, AT4G14930, AT4G14990, AT4G15000, AT4G15053, AT4G15060, AT4G15061, AT4G15075, AT4G15080, AT4G15120,
AT4G15160, AT4G15260, AT4G15420, AT4G15430, AT4G15460, AT4G15470, AT4G15563, AT4G15610, AT4G15620, AT4G15630, AT4G15640, AT4G15650, AT4G15660, AT4G15670, AT4G15690, AT4G15720, AT4G15740, AT4G15755, AT4G15790, AT4G15930, AT4G15960, AT4G15970, AT4G15980, AT4G16000, AT4G16024,
AT4G16045, AT4G16100, AT4G16141, AT4G16150, AT4G16200, AT4G16230, AT4G16260, AT4G16442, AT4G16460, AT4G16530, AT4G16580, AT4G16630, AT4G16640, AT4G16720, AT4G16745, AT4G16748, AT4G16770, AT4G16807, AT4G16810, AT4G16830, AT4G17070, AT4G17080, AT4G17098, AT4G17100, AT4G17140,
AT4G17150, AT4G17270, AT4G17280, AT4G17453, AT4G17486, AT4G17505, AT4G17520, AT4G17560, AT4G17580, AT4G17585, AT4G17660, AT4G17680, AT4G17800, AT4G17840, AT4G17900, AT4G17990, AT4G17998, AT4G18000, AT4G18110, AT4G18150, AT4G18230, AT4G18250, AT4G18282, AT4G18340, AT4G18422,
AT4G18440, AT4G18490, AT4G18500, AT4G18520, AT4G18570, AT4G18680, AT4G18720, AT4G18820, AT4G18823, AT4G18975, AT4G19110, AT4G19112, AT4G19160, AT4G19240, AT4G19360, AT4G19390, AT4G19410, AT4G19420, AT4G19520, AT4G19530, AT4G19670, AT4G19750, AT4G19760, AT4G19920, AT4G19930,
AT4G19940, AT4G19950, AT4G20040, AT4G20150, AT4G20160, AT4G20250, AT4G20320, AT4G20460, AT4G20470, AT4G20770, AT4G20830, AT4G20880, AT4G20980, AT4G21216, AT4G21250, AT4G21570, AT4G21660, AT4G21700, AT4G21705, AT4G21903, AT4G21920, AT4G22060, AT4G22170, AT4G22190, AT4G22212,
AT4G22214, AT4G22233, AT4G22235, AT4G22290, AT4G22350, AT4G22360, AT4G22400, AT4G22440, AT4G22470, AT4G22485, AT4G22490, AT4G22517, AT4G22592, AT4G22635, AT4G22650, AT4G22660, AT4G22666, AT4G22750, AT4G22758, AT4G22770, AT4G22790, AT4G22820, AT4G23030, AT4G23040, AT4G23050,
AT4G23110, AT4G23120, AT4G23350, AT4G23390, AT4G23420, AT4G23490, AT4G23493, AT4G23500, AT4G23520, AT4G23670, AT4G23730, AT4G23770, AT4G23860, AT4G24110, AT4G24204, AT4G24350, AT4G24550, AT4G24590, AT4G24630, AT4G24700, AT4G24760, AT4G24790, AT4G24820, AT4G24830, AT4G24920,
AT4G24974, AT4G24975, AT4G25030, AT4G25040, AT4G25170, AT4G25225, AT4G25250, AT4G25315, AT4G25320, AT4G25330, AT4G25410, AT4G25610, AT4G25620, AT4G25790, AT4G25800, AT4G25870, AT4G25885, AT4G25920, AT4G25930, AT4G25940, AT4G26010, AT4G26020, AT4G26030, AT4G26060, AT4G26130,
AT4G26190, AT4G26210, AT4G26225, AT4G26230, AT4G26255, AT4G26280, AT4G26288, AT4G26310, AT4G26365, AT4G26370, AT4G26375, AT4G26385, AT4G26390, AT4G26470, AT4G26490, AT4G26630, AT4G26650, AT4G26710, AT4G26910, AT4G26950, AT4G27050, AT4G27190, AT4G27290, AT4G27350, AT4G27360,
AT4G27510, AT4G27595, AT4G27610, AT4G27620, AT4G27657, AT4G27680, AT4G27700, AT4G27740, AT4G27745, AT4G27840, AT4G27850, AT4G27930, AT4G28000, AT4G28020, AT4G28080, AT4G28240, AT4G28405, AT4G28564, AT4G28570, AT4G28703, AT4G28706, AT4G28770, AT4G28775, AT4G28780, AT4G28811,
AT4G28840, AT4G28870, AT4G28890, AT4G28940, AT4G29033, AT4G29035, AT4G29070, AT4G29100, AT4G29103, AT4G29200, AT4G29310, AT4G29360, AT4G29440, AT4G29590, AT4G29600, AT4G29654, AT4G29700, AT4G29710, AT4G29780, AT4G29950, AT4G29970, AT4G30020, AT4G30040, AT4G30050, AT4G30060,
AT4G30130, AT4G30260, AT4G30320, AT4G30410, AT4G30662, AT4G30990, AT4G31020, AT4G31100, AT4G31110, AT4G31130, AT4G31170, AT4G31180, AT4G31270, AT4G31290, AT4G31320, AT4G31330, AT4G31340, AT4G31350, AT4G31408, AT4G31410, AT4G31450, AT4G31630, AT4G31640, AT4G31680, AT4G31690,
AT4G31790, AT4G31880, AT4G31890, AT4G31895, AT4G31960, AT4G32020, AT4G32030, AT4G32090, AT4G32100, AT4G32105, AT4G32160, AT4G32230, AT4G32240, AT4G32285, AT4G32290, AT4G32295, AT4G32330, AT4G32342, AT4G32350, AT4G32360, AT4G32370, AT4G32390, AT4G32480, AT4G32600, AT4G32620,
AT4G32630, AT4G32670, AT4G32780, AT4G32790, AT4G32800, AT4G32920, AT4G32930, AT4G32950, AT4G33040, AT4G33070, AT4G33080, AT4G33110, AT4G33150, AT4G33160, AT4G33180, AT4G33440, AT4G33565, AT4G33660, AT4G33740, AT4G33770, AT4G33820, AT4G33830, AT4G33840, AT4G33870, AT4G33905,
AT4G33920, AT4G33930, AT4G33940, AT4G33960, AT4G33980, AT4G34220, AT4G34320, AT4G34360, AT4G34380, AT4G34412, AT4G34415, AT4G34420, AT4G34588, AT4G34750, AT4G34780, AT4G34790, AT4G34910, AT4G34950, AT4G35070, AT4G35120, AT4G35165, AT4G35240, AT4G35270, AT4G35295, AT4G35510,
AT4G35610, AT4G35660, AT4G35670, AT4G35720, AT4G35733, AT4G35985, AT4G35987, AT4G36010, AT4G36052, AT4G36080, AT4G36180, AT4G36190, AT4G36245, AT4G36370, AT4G36390, AT4G36460, AT4G36510, AT4G36520, AT4G36580, AT4G36590, AT4G36600, AT4G36790, AT4G36860, AT4G36970, AT4G36980,
AT4G37020, AT4G37030, AT4G37080, AT4G37090, AT4G37100, AT4G37180, AT4G37190, AT4G37230, AT4G37240, AT4G37250, AT4G37500, AT4G37520, AT4G37530, AT4G37608, AT4G37690, AT4G37810, AT4G37830, AT4G37850, AT4G37880, AT4G38030, AT4G38040, AT4G38060, AT4G38070, AT4G38310, AT4G38340,
AT4G38380, AT4G38480, AT4G38520, AT4G38900, AT4G38940, AT4G38980, AT4G39040, AT4G39050, AT4G39110, AT4G39130, AT4G39190, AT4G39290, AT4G39300, AT4G39380, AT4G39420, AT4G39550, AT4G39600, AT4G39670, AT4G39745, AT4G39760, AT4G39780, AT4G39820, AT4G39830, AT4G39840, AT4G39860,
AT4G39900, AT4G39930, AT4G39970, AT4G40000, AT4G40011, AT5G01010, AT5G01020, AT5G01030, AT5G01070, AT5G01075, AT5G01170, AT5G01200, AT5G01215, AT5G01225, AT5G01230, AT5G01280, AT5G01290, AT5G01300, AT5G01320, AT5G01380, AT5G01430, AT5G01542, AT5G01670, AT5G01720, AT5G01750,
AT5G01760, AT5G01849, AT5G01850, AT5G01860, AT5G01890, AT5G01910, AT5G01940, AT5G02025, AT5G02090, AT5G02180, AT5G02240, AT5G02330, AT5G02350, AT5G02360, AT5G02370, AT5G02420, AT5G02430, AT5G02460, AT5G02480, AT5G02530, AT5G02540, AT5G02550, AT5G02570, AT5G02610, AT5G02670,
AT5G02680, AT5G02730, AT5G02910, AT5G02930, AT5G03020, AT5G03050, AT5G03120, AT5G03130, AT5G03180, AT5G03220, AT5G03230, AT5G03250, AT5G03370, AT5G03510, AT5G03580, AT5G03590, AT5G03775, AT5G03820, AT5G03830, AT5G03837, AT5G03850, AT5G03970, AT5G03980, AT5G03990, AT5G04010,
AT5G04020, AT5G04045, AT5G04047, AT5G04050, AT5G04090, AT5G04320, AT5G04347, AT5G04350, AT5G04390, AT5G04440, AT5G04460, AT5G04500, AT5G04520, AT5G04550, AT5G04670, AT5G04690, AT5G04760, AT5G04780, AT5G04830, AT5G04840, AT5G04920, AT5G05020, AT5G05030, AT5G05040, AT5G05050,
AT5G05060, AT5G05070, AT5G05110, AT5G05140, AT5G05190, AT5G05280, AT5G05282, AT5G05300, AT5G05310, AT5G05320, AT5G05330, AT5G05790, AT5G05795, AT5G05830, AT5G05840, AT5G05985, AT5G06020, AT5G06040, AT5G06043, AT5G06060, AT5G06330, AT5G06370, AT5G06380, AT5G06430, AT5G06470,
AT5G06560, AT5G06610, AT5G06630, AT5G06685, AT5G06730, AT5G06740, AT5G06750, AT5G06755, AT5G06770, AT5G06790, AT5G06930, AT5G06940, AT5G07040, AT5G07150, AT5G07160, AT5G07260, AT5G07315, AT5G07322, AT5G07400, AT5G07410, AT5G07430, AT5G07571, AT5G07580, AT5G07610, AT5G07625,
AT5G07630, AT5G07650, AT5G07675, AT5G07760, AT5G07800, AT5G07940, AT5G08010, AT5G08090, AT5G08110, AT5G08139, AT5G08180, AT5G08240, AT5G08315, AT5G08320, AT5G08350, AT5G08391, AT5G08430, AT5G08480, AT5G08630, AT5G09340, AT5G09345, AT5G09370, AT5G09460, AT5G09461, AT5G09462,
AT5G09463, AT5G09490, AT5G09560, AT5G09630, AT5G09710, AT5G09711, AT5G09760, AT5G09800, AT5G09820, AT5G09876, AT5G09880, AT5G09960, AT5G09975, AT5G10010, AT5G10020, AT5G10370, AT5G10420, AT5G10620, AT5G10625, AT5G10650, AT5G10740, AT5G10745, AT5G10760, AT5G10890, AT5G10960,
AT5G11000, AT5G11070, AT5G11130, AT5G11220, AT5G11310, AT5G11360, AT5G11370, AT5G11460, AT5G11470, AT5G11610, AT5G11660, AT5G11750, AT5G11840, AT5G11850, AT5G11910, AT5G11960, AT5G11970, AT5G11980, AT5G12000, AT5G12010, AT5G12060, AT5G12236, AT5G12400, AT5G12440, AT5G12880,
AT5G12900, AT5G12910, AT5G12940, AT5G12980, AT5G13030, AT5G13090, AT5G13181, AT5G13260, AT5G13360, AT5G13370, AT5G13400, AT5G13430, AT5G13440, AT5G13500, AT5G13520, AT5G13560, AT5G13590, AT5G13600, AT5G13810, AT5G13825, AT5G13830, AT5G13920, AT5G14105, AT5G14290, AT5G14350,
AT5G14440, AT5G14450, AT5G14480, AT5G14500, AT5G14510, AT5G14550, AT5G14610, AT5G14680, AT5G14700, AT5G14710, AT5G14720, AT5G14790, AT5G14850, AT5G14860, AT5G14880, AT5G14940, AT5G14970, AT5G14995, AT5G15030, AT5G15040, AT5G15050, AT5G15110, AT5G15200, AT5G15220, AT5G15270,
AT5G15360, AT5G15420, AT5G15430, AT5G15680, AT5G15700, AT5G15710, AT5G15740, AT5G15780, AT5G15805, AT5G15810, AT5G15910, AT5G15948, AT5G15950, AT5G16070, AT5G16110, AT5G16120, AT5G16140, AT5G16240, AT5G16280, AT5G16410, AT5G16420, AT5G16460, AT5G16470, AT5G16500, AT5G16567,
AT5G16610, AT5G16680, AT5G16720, AT5G16870, AT5G16880, AT5G17010, AT5G17070, AT5G17073, AT5G17110, AT5G17180, AT5G17190, AT5G17233, AT5G17360, AT5G17460, AT5G17540, AT5G17590, AT5G17630, AT5G17720, AT5G17730, AT5G17795, AT5G17830, AT5G17840, AT5G17847, AT5G17930, AT5G17950,
AT5G18220, AT5G18230, AT5G18245, AT5G18260, AT5G18310, AT5G18320, AT5G18350, AT5G18400, AT5G18403, AT5G18404, AT5G18407, AT5G18500, AT5G18510, AT5G18550, AT5G18590, AT5G18610, AT5G18730, AT5G18740, AT5G18750, AT5G18780, AT5G18900, AT5G18910, AT5G18920, AT5G18940, AT5G18950,
AT5G18980, AT5G19025, AT5G19060, AT5G19070, AT5G19090, AT5G19100, AT5G19170, AT5G19172, AT5G19175, AT5G19230, AT5G19240, AT5G19370, AT5G19480, AT5G19540, AT5G19590, AT5G19630, AT5G19640, AT5G19700, AT5G19729, AT5G19870, AT5G19875, AT5G19900, AT5G19920, AT5G20000, AT5G20030,
AT5G20050, AT5G20100, AT5G20200, AT5G20260, AT5G20440, AT5G20450, AT5G20460, AT5G20500, AT5G20550, AT5G20560, AT5G20600, AT5G20610, AT5G20640, AT5G20660, AT5G20700, AT5G20810, AT5G20840, AT5G20860, AT5G20940, AT5G20950, AT5G21050, AT5G21080, AT5G21090, AT5G21125, AT5G21130,
AT5G21222, AT5G21280, AT5G21940, AT5G21950, AT5G21970, AT5G22050, AT5G22080, AT5G22090, AT5G22100, AT5G22140, AT5G22150, AT5G22160, AT5G22210, AT5G22310, AT5G22400, AT5G22490, AT5G22530, AT5G22550, AT5G22608, AT5G22730, AT5G22791, AT5G22820, AT5G22850, AT5G22860, AT5G22875,
AT5G22890, AT5G22990, AT5G23027, AT5G23035, AT5G23130, AT5G23160, AT5G23170, AT5G23250, AT5G23280, AT5G23350, AT5G23380, AT5G23400, AT5G23405, AT5G23430, AT5G23460, AT5G23540, AT5G23550, AT5G23650, AT5G23665, AT5G23680, AT5G23690, AT5G23700, AT5G23710, AT5G23870, AT5G23910,
AT5G24000, AT5G24010, AT5G24165, AT5G24180, AT5G24190, AT5G24220, AT5G24260, AT5G24320, AT5G24355, AT5G24370, AT5G24430, AT5G24450, AT5G24500, AT5G24570, AT5G24600, AT5G24690, AT5G24710, AT5G24760, AT5G24790, AT5G24830, AT5G24870, AT5G24880, AT5G24890, AT5G25030, AT5G25040,
AT5G25050, AT5G25260, AT5G25265, AT5G25310, AT5G25360, AT5G25500, AT5G25510, AT5G25520, AT5G25530, AT5G25790, AT5G25840, AT5G25920, AT5G25930, AT5G25940, AT5G25950, AT5G25960, AT5G25970, AT5G26050, AT5G26060, AT5G26070, AT5G26090, AT5G26160, AT5G26250, AT5G26260, AT5G26270,
AT5G26280, AT5G26320, AT5G26360, AT5G26610, AT5G26630, AT5G26680, AT5G26692, AT5G26700, AT5G26717, AT5G26790, AT5G26810, AT5G26890, AT5G26912, AT5G26960, AT5G26970, AT5G27140, AT5G27280, AT5G27370, AT5G27430, AT5G27440, AT5G27490, AT5G27495, AT5G27510, AT5G27530, AT5G27606,
AT5G27650, AT5G27690, AT5G27700, AT5G27810, AT5G27820, AT5G27850, AT5G27870, AT5G28050, AT5G28150, AT5G28237, AT5G28262, AT5G28300, AT5G28400, AT5G28470, AT5G28491, AT5G28615, AT5G28630, AT5G28642, AT5G28720, AT5G28750, AT5G28910, AT5G28919, AT5G29560, AT5G29624, AT5G30490,
AT5G30495, AT5G32440, AT5G32460, AT5G32470, AT5G32613, AT5G33280, AT5G33300, AT5G34828, AT5G34882, AT5G34930, AT5G35090, AT5G35160, AT5G35230, AT5G35370, AT5G35375, AT5G35460, AT5G35510, AT5G35525, AT5G35526, AT5G35530, AT5G35560, AT5G35570, AT5G35580, AT5G35605, AT5G35680,
AT5G35698, AT5G35735, AT5G35830, AT5G35930, AT5G35950, AT5G35960, AT5G35995, AT5G36100, AT5G36130, AT5G36200, AT5G36260, AT5G36290, AT5G36300, AT5G36900, AT5G36925, AT5G36980, AT5G37000, AT5G37010, AT5G37030, AT5G37040, AT5G37150, AT5G37170, AT5G37250, AT5G37360, AT5G37410,
AT5G37440, AT5G37473, AT5G37474, AT5G37475, AT5G37480, AT5G37530, AT5G37550, AT5G37560, AT5G37590, AT5G37620, AT5G37710, AT5G37740, AT5G37790, AT5G37795, AT5G37890, AT5G37900, AT5G37910, AT5G38005, AT5G38010, AT5G38020, AT5G38130, AT5G38180, AT5G38195, AT5G38197, AT5G38200,
AT5G38210, AT5G38212, AT5G38220, AT5G38270, AT5G38310, AT5G38320, AT5G38340, AT5G38344, AT5G38350, AT5G38378, AT5G38390, AT5G38490, AT5G38565, AT5G38600, AT5G38620, AT5G38690, AT5G38750, AT5G38780, AT5G38790, AT5G38810, AT5G38820, AT5G38840, AT5G38940, AT5G38950, AT5G38960,
AT5G38980, AT5G39200, AT5G39330, AT5G39390, AT5G39450, AT5G39471, AT5G39490, AT5G39493, AT5G39530, AT5G39560, AT5G39570, AT5G39590, AT5G39600, AT5G39640, AT5G39645, AT5G39730, AT5G39790, AT5G39800, AT5G39840, AT5G39850, AT5G39865, AT5G39870, AT5G39880, AT5G39900, AT5G39960,
AT5G39970, AT5G40030, AT5G40050, AT5G40060, AT5G40150, AT5G40155, AT5G40270, AT5G40310, AT5G40320, AT5G40340, AT5G40450, AT5G40460, AT5G40490, AT5G40540, AT5G40600, AT5G40630, AT5G40640, AT5G40710, AT5G40855, AT5G40860, AT5G40945, AT5G40960, AT5G40970, AT5G40981, AT5G41020,
AT5G41030, AT5G41050, AT5G41060, AT5G41110, AT5G41140, AT5G41250, AT5G41265, AT5G41270, AT5G41300, AT5G41310, AT5G41320, AT5G41350, AT5G41390, AT5G41400, AT5G41401, AT5G41420, AT5G41460, AT5G41490, AT5G41560, AT5G41590, AT5G41605, AT5G41612, AT5G41630, AT5G41640, AT5G41650,
AT5G41720, AT5G41760, AT5G41800, AT5G41810, AT5G41900, AT5G41920, AT5G41940, AT5G41980, AT5G41992, AT5G42000, AT5G42010, AT5G42110, AT5G42170, AT5G42203, AT5G42223, AT5G42232, AT5G42250, AT5G42290, AT5G42310, AT5G42320, AT5G42330, AT5G42350, AT5G42360, AT5G42420, AT5G42470,
AT5G42504, AT5G42510, AT5G42620, AT5G42635, AT5G42640, AT5G42660, AT5G42670, AT5G42680, AT5G42690, AT5G42760, AT5G42785, AT5G42860, AT5G42895, AT5G42905, AT5G42910, AT5G42940, AT5G42955, AT5G43000, AT5G43030, AT5G43066, AT5G43100, AT5G43120, AT5G43150, AT5G43180, AT5G43200,
AT5G43210, AT5G43260, AT5G43390, AT5G43400, AT5G43401, AT5G43420, AT5G43530, AT5G43560, AT5G43620, AT5G43670, AT5G43695, AT5G43710, AT5G43745, AT5G43920, AT5G44000, AT5G44010, AT5G44020, AT5G44150, AT5G44220, AT5G44230, AT5G44250, AT5G44260, AT5G44360, AT5G44495, AT5G44500,
AT5G44550, AT5G44565, AT5G44580, AT5G44590, AT5G44630, AT5G44690, AT5G44705, AT5G44710, AT5G44730, AT5G44760, AT5G44820, AT5G44830, AT5G44840, AT5G44850, AT5G44860, AT5G44950, AT5G45000, AT5G45120, AT5G45170, AT5G45190, AT5G45240, AT5G45275, AT5G45280, AT5G45290, AT5G45310,
AT5G45350, AT5G45440, AT5G45450, AT5G45460, AT5G45470, AT5G45475, AT5G45480, AT5G45490, AT5G45510, AT5G45560, AT5G45580, AT5G45590, AT5G45690, AT5G45700, AT5G45780, AT5G45790, AT5G45840, AT5G45960, AT5G45973, AT5G46060, AT5G46080, AT5G46160, AT5G46170, AT5G46190, AT5G46270,
AT5G46310, AT5G46320, AT5G46325, AT5G46430, AT5G46500, AT5G46530, AT5G46550, AT5G46560, AT5G46595, AT5G46600, AT5G46610, AT5G46620, AT5G46630, AT5G46650, AT5G46660, AT5G46710, AT5G46720, AT5G46840, AT5G46874, AT5G46910, AT5G46930, AT5G46960, AT5G46970, AT5G46990, AT5G47000
